positive regulation of flagellated sperm motility
Homo sapiens, Harmonizome dataset GO Biological Process Annotations 2025

Link: http://amigo.geneontology.org/amigo/term/GO:1902093
Set type: biological process
Association: gene-biological process associations from curated gene annotations
Measurement: association by literature curation

Genes (11):
RNASE10, TAC4, PGAM4, CFAP69, IRGC, TAC3, TACR1, TACR3, TAC1, ADAM7, TACR2
